MEIS1 (Meis homeobox 1)
Homo sapiens, ChEA3, ReMap ChIP-seq library

Content: genes near the strongest ChIP-seq peaks of the factor, merged over experiments

Putative targets (1453):
MT-TS1, MT-TY, MT-TC, MT-TN, MT-TA, MT-TQ, MT-TI, MT-TM, MT-ND2, MT-TW, MT-CO1, MT-TD, MT-CO2, MT-TK, MT-ATP8, MT-ATP6, MT-CO3, MT-TG, MT-ND3, MT-ND1, MT-TL1, MT-TR, MT-ND4L, MT-ND4, MT-TH,
MT-TS2, MT-TL2, MT-ND5, MT-RNR2, MT-TV, MT-RNR1, MT-TF, MT-ND6, MT-TE, MT-CYB, MT-TT, MT-TP, SMIM3, PTGER4, DRC10, TPCN1, TSHZ1, PTGR3, LINC01700, RTN4, VCL, FAM174B, EFCC1, CFAP92, CD69,
MYH9, DENND3, DUSP22, HBS1L, JAML, HOXB-AS2, RNU6-938P, MIR3678, GRB2, TRAJ23, CLECL1, TRAJ24, TRAJ22, DUSP6, TRAJ21, TRAJ20, TRAJ25, TRAJ19, TRAJ18, TRAJ17, TRAJ26, SLC25A45, SLAMF1, DCTN4, PMAIP1,
TRAJ16, TRAJ27, TRAJ28, FRMD8, LMO2, TRAJ14, TRAJ29, HOXB-AS3, TRAJ13, TRAJ30, TBC1D14, TRAJ12, PIM1, TRAJ11, TRAJ31, TRAJ32, TRAJ10, DENND5A, MIR4687, TRAJ33, TRAJ34, TRAJ9, TRAJ35, LINC01348, STIM1,
PPCDC, LINC02137, TRAJ7, MAP1LC3B2, TMEM245, RAB8A, TRAJ6, TRAJ36, LINC01963, FOXO3, CAPG, SH2D6, TRAJ5, RCSD1, RNU7-14P, MAN2A1, HOXB2, MIR10A, LAPTM4B, SPAAR, HOXB4, TRAJ4, PAG1, LINC02539, TRAJ37,
TRAJ3, TRAJ2, RNU6-761P, TRAJ1, IL21R, QPRT, TRAJ38, GTF3C5, C10orf105, VSIR, MCEMP1, TTI2, HOXB-AS1, RNU7-55P, SNORD13, TRAJ39, RETN, HRCT1, FLI1, NLRP3, SYK, MIR4439, TRAC, PRDM10-DT, PRDM10,
CDKN1B, RN7SL756P, H4C8, HIP1, MPZL3, TRAJ40, ERAP2, MEAK7, TSHR, BCAS4, BYSL, MED20, MGST2, XBP1, SCTR, TRAPPC5, TRAJ41, TPM4, PLEK, TRAJ42, RNY3P11, KLHDC4, ZC3H12C, TRAFD1, IQGAP1,
LINC01331, RCL1, LINC00173, LINC00656, FLT3, RN7SKP123, TRAJ43, CCND3, CLEC16A, RN7SL668P, HK2, RNU6-497P, TAF8, HNRNPLL, MIR548S, CFAP418-AS1, MED18, CEP128, MIR200CHG, PTK2, DENND4A, LINC01855, TRAJ44, MIR200C, TMIGD1,
CD200R1L, RASSF3, APOLD1, MIR141, RMDN2, DEXI, LINC02580, RGS6, TRAJ45, H2BC4, LINC01585, BAZ2A, RNU5B-1, H2AC6, HNRNPL, MPP7, KIAA0513, TRAJ46, APC, MIR548AT, GDF3, LYN, IER2, STX10, CYTH4,
CFAP221, TRAJ47, SCARNA12, H2BC8, ADRB1, H2AC8, COL8A1, BMF-AS1, RNU4-29P, KIAA0087, ITGAL, MIR4316, ZNF704, HOXB5, ST3GAL5, ST3GAL5-AS1, AKIRIN2, RNA5SP478, SERP2, MIR4505, TBC1D13, TRABD2A, CGAS, HHEX, PHB2,
EMG1, TMSB10, SPN, GPR19, S1PR1, ARMC7, PARP16, LINC02332, PAN3-AS1, PAN3, TRAJ48, RNA5SP248, MIR7848, RNU6-1219P, LINC01844, NABP1, LPXN, TMEM94, THEMIS2, EPC2, CCRL2, SENCR, USP6NL, PLGRKT, PPP1R14C,
PTPN6, MIR4470, SP1, ASPH, MIR3714, TRAJ49, SNORD59A, DYRK1A, RAB19, RNU7-61P, MIR3198-1, LINC01635, KAT2B, RNU4-60P, ATP5F1B, LINC00339, PNP, SLC37A3, SLC2A5, ZFP91, RNU6-491P, MIR1208, ZFP91-CNTF, ANKRD6, S100A10,
H3C6, MBNL1, CD47, TSPOAP1, MIR548AA2, MIR638, RHOG, NAA25, TRAJ50, MIR548H2, LINC00945, RNF122, OR6J1, H4C5, DNM2, RFX1, LINC01298, TMEM107, SNORD118, ATF6, GHRL, MIR142, DUSP12, C1D, TLE4,
TBCC, BORCS6, RAB5B, RINL, MIR4437, MIR378F, ATF7IP2, RNU7-1, CSGALNACT1, H2BC7, RNU6-563P, NT5E, GOLGB1, H2AC7, DNAAF11, ERI1, BCL11A, RNU5A-1, PLD1, CASS4, CNR2, MIR6855, CXCL16, ZMYND15, PMEL,
TSPOAP1-AS1, BICRAL, LINC01333, AGFG1, EMID1, P2RX1, VAMP2, NIN, ALDOA, MBP, H3C4, GHRLOS, ZNF217, C12orf57, AFF1, H1-6, TRAJ52, TLCD3B, CCDC167, LINC00852, MIR4736, PLEKHG3, PHLPP1, LINC01816, H4C3,
RN7SKP237, LINC00887, ARL6IP5, RNU6-677P, PCED1B-AS1, C2orf76, DBI, LPAR5, RN7SKP11, PER1, ST3GAL1, PIP4P1, ARID1A, MED11, GRAP2, MIR146A, OLIG1, TNFSF10, RNU6-752P, LMNB1-DT, PTGES3, ACVR1B, LMNB1, LINC01215, MDP1,
RN7SL744P, RNU6ATAC32P, TSPAN16, NEAT1, MIR148B, NCOA7, ORAI1, RNU6-210P, HSH2D, SH3GL3, LMOD3, OTULIN, RBM5, DEPP1, RNU6-1114P, MMP9, LINC00426, APOBEC1, RNU6-1082P, RNU6-756P, CHMP4A, RNU6-988P, AURKB, FER1L6-AS1, GALM,
FHL2, CCR1, FRY-AS1, APEX1, MIR7152, ARHGDIB, OSGEP, LINC02520, PREPL, CAMKMT, TMEM212, CRHBP, BMP2K, SLC7A6, MTO1, SRSF10, TGFBI, RN7SL251P, MYOSLID, H1-3, SLC20A2, MIR3148, H2BC10, MIR5010, SLC25A37,
MIR4432HG, MIR4432, RNU1-32P, GRK2, ZDHHC2, SMIM19, NDRG4, RNF220, RTP3, BCL2L10, RN7SL846P, IFIT3, RBM20, IPCEF1, RHOH, SMAD3, TRAJ53, RNU6-82P, H4C4, DOCK10, PNRC2, CFLAR-AS1, SH3PXD2A, ZNF703, NFATC3,
PCBP1-AS1, INPP4B, CXCL17, MIR29B2CHG, ZNF654, HOXB3, RNU6ATAC2P, H3C8, HOXB6, XXYLT1-AS2, LINC01904, TRAJ54, LYVE1, SPEN, GPR84, MIR5702, KLF9, PDCD4, RN7SL809P, TTC29, ADAMDEC1, RNU5F-1, MAPKAPK2, MAN1C1, KLF6,
PDCD4-AS1, RN7SKP230, PHACTR4, MIR5708, CNDP2, WDR59, CTR9, MIR6509, ADD1, NCOA7-AS1, SUOX, GMPR, KLHDC10, ZSCAN32, ARHGAP17, MIR548C, KLHL6-AS1, MYC, SUPT4H1, ACKR1, CORO1C, RN7SL36P, BID, ZNF174, ZNRF1,
GUCY1A1, CDK17, RNU6-842P, ITGB3, DHRS9, ETV5, MMP24, ELOB, LINC00877, RN7SL814P, ATP6V0A1, CAP1, RN7SKP262, LINC00324, TMEM72-AS1, RNU6-176P, RN7SL726P, RNU6ATAC36P, CDK2, MIR6883, RNU7-103P, LRRFIP2, IFIT1B, RNU11, RASSF4,
PPP1R15A, CD82, HERPUD1, ECE1, TIPE2, SCNM1, GNA12, ZNF609, SNHG25, MRO, SNORD104, PDE6H, MIR4526, RN7SL174P, SNORA50C, LINC02098, GLT8D1, SPCS1, RNU6-975P, RNU6-242P, RDUR, CADM3-AS1, HOXB1, PSAP, LINC02384,
FPGS, DPPA3, PTAFR, UBA3, PWWP2B, PLIN2, MIR6892, ZER1, ERN1, RNU5E-1, KLHL6, RNU1-19P, TIPARP-AS1, TIPARP, PXK, CASC11, RNU7-186P, LHFPL3-AS2, ALOX5AP, IFT74-AS1, GSN-AS1, RIPOR2, TMCO6, RNU7-38P, FBP1,
TPD52, LINC02140, WDR91, EPHA1-AS1, CFAP299, LINC01819, UCA1-AS1, PES1, NDUFB6, ENTHD1, H2BC5, USP40, RITA1, TRAJ56, TCN2, PLAA, DCPS, ENSA, DDX54, ABHD4, TEX41, ACTBL2, RBM5-AS1, NMT2, RNU5E-4P,
LINC00528, IFT74, LTB4R, RN7SKP34, RNU6-776P, CIDEB, RNU7-45P, MILR1, RNA5SP227, BAHCC1, ZNF688, PPP1R16B, ZNF785, RNU7-11P, VASP, SMIM14, NEK6, TRDV2, DCUN1D3, ERI2, H4C6, USP10, LINC00994, TIGD3, H1-4,
ARMC2-AS1, CIC, MIR3142, ABALON, RN7SL186P, OIP5-AS1, LINC01992, PIGX, NIBAN3, CEP135, TRAJ57, NHERF1, NRROS, MIR3615, DAP, ZYX, MIR4473, TLR4, LYRM1, RNU6-793P, NCR2, RRAGD, MIR766, ANKRD13D, SCOC,
CD14, JARID2-AS1, SYF2, IL7R, SNORA24B, PLEKHA4, RNU6-792P, CLIP1, RN7SL443P, RNU6-586P, TMEM39B, WHAMM, H2BC12, PPM1K, DUSP10, SESN1, CEP57L1, H2AC12, MIR4660, CTSB, SIDT1, SRSF8, ADORA2A-AS1, PRSS12, ZNF627,
MIR3922, MINDY4B, NCOA3, EPHA1, MIR21, MPZL2, MIR3143, ELOF1, MIR1260B, RNA5SP331, DOCK6, NAT9, IL19, SLC38A12, MBNL1-AS1, COL9A2, LINC02099, RFTN1, NUDT3, GATAD2A, LINC00589, PPP4C, C1orf162, MIR623, C9orf72,
HACD4, SEMA6C, PLN, TRAJ58, ANGPT1, UIMC1, BCL2A1, RNU6-1262P, RNU4-1, RNU4-2, TRDD1, ZNF346, SIRT4, TMSB4X, ANO6, UPB1, TSSK4, COPS3, TMEM131L, KLF2, TRDD2, YES1, MOGS, CD109, JARID2,
TAGAP, TAF12-DT, KCNMA1, NDUFV2, SLC12A5, MTSS1, POLB, KCNK5, SLC25A28, TAF12, IFT46, SCAT1, CD34, TERF2, SNTB1, IL21R-AS1, RNU6-1327P, ARCN1, EGLN2, RNU4-26P, CAPZB, CYB5B, SNX21, TNNC2, RNF19B,
HRC, TRPM4, SH3BGRL3, IGSF11-AS1, SIGLEC9, ATP8B4, IL10RB, IL10RB-DT, STXBP2, TNFSF14, UQCRHL, BTG2-DT, TRIM38, SLC12A5-AS1, KCNK16, TBC1D22B, CDYL, LINC02454, SLC27A2, BTG2, IQSEC1, GPRIN3, TRAJ59, TMEM217, CYTIP,
LINC01686, IFNAR2, RNY1P8, MIR6124, UBASH3B, LINC01063, DAD1, NGDN, STARD9, SIGLEC8, ADGRG7, PWWP2A, C19orf84, OR13C7, STARD13, LINC01565, RNY4, SLC16A5, OIP5, UBE2J1, FAF1, CDKN2C, NUSAP1, MIR3960, SNORD83B,
ARHGAP19-SLIT1, ARHGAP19, RNU6-950P, TXLNB, CDK9, IGLC7, NSMCE1, GNG2, RNU6-584P, ST8SIA6, TRAJ61, MGAT5, MAML2, SIGLEC7, IFNB1, BCL2L1, NACC1, HTRA4, GRAMD1A, LIM2, ZNF318, PCAT5, WBP1, RNU6-450P, NT5M,
MIR619, MIR8085, TRMT1, IGLJ7, NEMP1, ZNF852, RN7SL798P, MIR3692, CEACAM18, LDHD, MRPL53, LINC02324, TRDD3, RGS13, ADORA3, ART4, ATP11B, ANKRD33B, FSD2, PPP6R1, RNU6-112P, TATDN2, EVI2B, DNAJB12, HISLA,
HSPBP1, LINC01094, LINC01991, TOPORS, BRSK1, MEIS1-AS2, HPSE, NAB2, PDIK1L, RNU6-702P, SNORD83A, PKIB, RBM4B, IFT27, TMEM119, SERINC1, TRDJ1, CETP, DGKZ, ARPC4, TTC39C, FYN, LINC01629, FGD2, RNU6-968P,
LYSMD1, RNA5SP190, LINC01354, GYPC, SARAF, EXOC2, XIRP2-AS1, LINC02038, STK17B, H4C7, RTN2, MIR3142HG, TUT1, ACSL5, CLVS1, PCBP1, RNF144A, GLB1L, IKZF4, TUBA4B, PSME4, ACYP2, STK16, PPTC7, ADAM8,
CLEC5A, IK, TXN2, RAB17, LINC00462, SPHAR, LINC01013, MIR3679, PRPH2, CLNK, TADA3, LINC02252, ARPC4-TTLL3, TNIK, SRRM2-AS1, SNORD69, DRAIC, TNFAIP3, SLC6A6, GSK3A, RNA5SP90, PDCD1LG2, IGLJ6, RAPGEF6, BCL3,
ADAM17, CDC42, H2BC6, H3C7, H2BC9, ZNF750, NDUFA2, KDM8, CCL25, LTB4R2, MIR5585, RNU6-142P, PLEKHO1, MIR3655, MPL, SRRM2, MGAT1, ETS1, FABP6, DNAAF9, GCNT3, NAIF1, VAMP5, SLC25A25, CMTM3,
FOXN3-AS1, MEFV, LRRC2-AS1, TZMP1, SLC37A1, RNU6-233P, TM4SF5, SPINK4, CAMK1, RNU6-778P, GM2A, LINC01802, INO80B-WBP1, GRASLND, LUCAT1, C20orf203, RIN3, LINC00921, ZNF263, INO80B, TMBIM1, CD274, STAT3, B3GNT3, SMAP2,
SP7, ZNF267, RTN1, RNU5E-6P, SOS1, CD72, RN7SKP50, RN7SL466P, RPS6KC1, IL23R, LINC02213, SLC7A5, MYL4, LINC01077, STOML2, ZMAT5, UQCR10, RAI1-AS1, WBP1L, EVI2A, PMVK, RSPH1, LINC02457, C10orf55, ACRBP,
CYP1B1, FAM110A, CARD8-AS1, ASH2L, RASGRP3, SNHG30, RNU6-1336P, ACOT8, SLC9A9, ABCC5, RNU6-1283P, FILIP1L, H4C9, BACH2, TBPL1, RPRD1A, RNU6-917P, HNRNPK, MIR7-1, RMI1, LY86-AS1, DENND1A, TWF2, TLR9, ZSWIM3,
CEP41, LCA5, PPM1N, HOXB8, SPTB, CARD8, TANC1, STARD10, RNU6-1069P, RNA5SP247, ZFAT, MYL12B, LEPROTL1, COQ2, HPN, NFAM1, RN7SL334P, NEDD4L, RN7SL357P, ELOVL6, ARAP1, IGLJ5, PRICKLE2-AS2, SMIM2-AS1, MAP2K1,
TIPIN, ERF, CXCL10, RNU6-1233P, BIN2, MIR4667, IFRD1, CPA6, ZAP70, TRDJ4, NBDY, ZNF774, GPR65, INPP5B, SH2D3C, CREB5, SNORD19B, DCTN6, TLE3, MIR1288, MTRNR2L4, BMF, L2HGDH, RFC2, SUGP2,
ARMC6, SWAP70, MSH6, OR2S2, DMAC2L, S100A11, RNF130, POLH, TRDV3, HBD, XPO5, ATPAF2, GID4, LINC01478, PPM1M, LINC01353, L3MBTL4-AS1, KMT2C, RN7SL356P, LINC01913, MIR612, IGSF6, RNA5SP37, SEPTIN6, RNU6-1006P,
MIR5093, CBX4, BCYRN1, PPFIBP1, NKG7, PCP2, TRDJ2, TRDJ3, TRDC, TUSC8, PELI2, NEDD8-MDP1, BIN1, PSMD8, MIR4740, GSTA4, IGLJ4, GMPR2, RNU5D-1, NEDD8, VTRNA2-1, SNORD7, FERRY3, SLC8A3, MIR196B,
HOXA10-AS, CX3CR1, RAD51AP1, ZNF335, TAS2R38, RNU6-990P, PAQR8, ADCY4, FAR2, CLIP1-AS1, MAPK13, RN7SL470P, MEST, RHEBL1, PRSS33, UCA1, RPL27, GPX7, GGN, SPRED3, LINC00868, SNORD43, CYRIA, ITGA6, RN7SKP9,
CDV3, SH3BP2, NUGGC, TSLIG3C, ALG9-IT1, SRC, CD1C, KLHL33, KAZALD1, RNU7-84P, MTA2, DCAF15, RPLP1, CBLC, PODNL1, MGAT5B, LINC00114, LINC01544, MDN1, LINC01746, FOXJ2, FNBP1, CLINT1, PLAAT2, DYNLT5,
IL1B, FUZ, ADGRG1, ABCC5-AS1, PPP2R2A, RASAL3, CHD4, RNU6-626P, BTBD19, BTK, RICTOR, RPL36A, GRN, EFCAB13, PHF19, SNORD19, PTPN1, CD70, TNFSF9, FASLG, GSEC, ST3GAL4, ZNF117, IGLC3, LINC02390,
GASAL1, SP110, ERV3-1, LINC02422, ENTPD4, RNASE11, RN7SL328P, CXCL2, LRP3, SCAMP2, RPL36A-HNRNPH2, CASP8AP2, MID1, PRR19, ARRB2, SPRY1, AP2B1, MIR4280, GABARAPL2, SMARCA2, KCNE4, SLC6A9, SCN1B, TOP1, SRSF6,
MIR6076, MIR548AJ1, MED25, SNORA108, CD200R1, MGAT3, CALHM6, TESC, TESC-AS1, TESK1, NDFIP1, RASD2, EID1, SNPH, ENOX1-AS1, IGLJ3, MAP1S, TUBG2, PTGDR2, VPS37B, GPR107, OTULINL, PEX12, ASB8, CCDC184,
KSR1, CPNE3, RN7SL587P, RNU6-487P, NARF, ERO1B, AMN1, JTB, TMEM126B, RMDN1, STPG1, COPS4, CCDC162P, CCDC69, NT5C3A, DUSP1, ABHD16B, R3HCC1, SLC2A3, SPTLC2, SLA, RNU4-75P, RPL3, MEF2C, RNU6-45P,
RACGAP1, TERC, ICAM4, ICAM5, MYLK4, PIGO, SF1, TNRC18, UBC, RN7SKP253, TRHR, SH3BP1, CPNE8, LIPC, BMPR1A, DLG2, RN7SL492P, LINC01023, CASP10, KHDC4, MIR5188, SCRN1, ENDOD1, FAM78A, DYNLT4,
ELP3, NFIA-AS1, HOXA9, LDLR, LIN54, MEIS1-AS3, LINC01483, RNU6-1274P, GCSAM, MEIS1, RMDN3, DOK2, SIT1, TTC24, RAB31, IRAG2, IL9, ARL3, SFXN2, RAG2, IFTAP, LINC02431, SIMALR, MAST2, ATOSB,
ERCC1, SPATA12, ACP5, DDO, ACVRL1, AREG, RNU6-1064P, BGLT3, ZNF526, DEDD2, ADAM28, TAOK3, SNORA1B, RNU2-52P, C19orf73, LIN7B, PPFIA3, WNT5B, CEP85L, IGLC2, NIPAL3, NOX3, TNFSF13B, ADCYAP1, LINC01948,
HS1BP3-IT1, MYLK3, UBAC2, ZFAND6, RN7SKP210, PRM1, UBAC2-AS1, POLH-AS1, TMEM144, TPD52L2, MME, SLFN14, PREX1, MGAT4A, MOSPD3, RN7SKP200, LSM7, SPPL2B, IGLJ2, MIR4706, N4BP2L1, ASIC1, CCDC159, XPO7, CMKLR2,
SH3RF1, LINC01235, OR5A2, RNU6-1088P, HOXA7, RNA5SP396, SLC39A1, YEATS2, STK38, PAFAH1B3, CREB3L4, RNF157, CD55, PPAN-P2RY11, PPAN, SNORD105, SNORD105B, P2RY11, CYP8B1, GNA15, LAPTM5, CUEDC1, TBCA, CDC42EP3, TSPAN9-IT1,
LINC00184, FER1L6, IFNGR1, HBG1, SAT1, FCER2, CARHSP1, CDK19, SSBP2, LINC01335, GUCY2C, ZNF836, QNG1, ZNF792, TNFSF11, CHMP7, RPA2, PNPLA7, SLC25A51, TULP2, GPR141, PSMD6, EPDR1, ZNF718, KIAA2013,
CST7, PRELID2, RASA1
